Gene list: Corneal dystrophy Thiel Behnke type
Species: Homo sapiens
Database: Enrichr library Rare Diseases AutoRIF Gene Lists
Set type: genes associated with a disease
Resource: https://amp.pharm.mssm.edu/geneshot/

Genes (20):
- GSN (gelsolin)
- SCD (stearoyl-CoA desaturase)
- RHO (rhodopsin)
- MKI67 (marker of proliferation Ki-67)
- KRT12 (keratin 12)
- CDA (cytidine deaminase)
- COL8A2 (collagen type VIII alpha 2 chain)
- CHST6 (carbohydrate sulfotransferase 6)
- ACD (ACD shelterin complex subunit and telomerase recruitment factor)
- COL17A1 (collagen type XVII alpha 1 chain)
- TGFBI (transforming growth factor beta induced)
- ZEB1 (zinc finger E-box binding homeobox 1)
- LCAT (lecithin-cholesterol acyltransferase)
- PCNA (proliferating cell nuclear antigen)
- POLE (DNA polymerase epsilon, catalytic subunit)
- TBCD (tubulin folding cofactor D)
- MOK (MOK protein kinase)
- GLA (galactosidase alpha)
- KRT3 (keratin 3)
- DST (dystonin)
